# Dowling-Degos disease

Organism: Homo sapiens
Source: Enrichr library Rare Diseases AutoRIF Gene Lists
Set type: genes associated with a disease
Resource: https://amp.pharm.mssm.edu/geneshot/

Genes (31):
FGFR3, PSEN1, KRT14, CRB2, ATP2A2, CRB1, SASH1, FGF5, NCSTN, ITCH, CAPS, GAN, NOTCH1, MSC, MSN, ADARB1, HES1, ADAM10, STAR, PSENEN, LAT, POGLUT1, ABCB6, POLE, EGF,
SRI, NOTCH2, KRT5, BRAF, POFUT1, PIK3CA
